microRNA set: sterol metabolic process (GO:0016125)
Species: Mus musculus
Database: miEAA, GO Annotations indirect mature

microRNAs (11):
- mmu-miR-124-3p
- mmu-miR-136-5p
- mmu-miR-149-5p
- mmu-miR-17-5p
- mmu-miR-24-3p
- mmu-miR-26a-5p
- mmu-miR-297a-5p
- mmu-miR-324-3p
- mmu-miR-362-5p
- mmu-miR-758-3p
- mmu-miR-9-5p
